UQCRH (Homo sapiens): relations recorded in curated interaction databases

UQCRH interacts with ACTR10 (IntAct/BioGRID) [PMID 28514442, 33961781]; ACTR1B (IntAct/BioGRID) [PMID 28514442, 33961781]; AIFM1 (IntAct/BioGRID) [PMID 29568061]; APOE (BioGRID) [PMID 31536960]; ARL8A (IntAct/BioGRID) [PMID 25416956, 32296183]; ARMCX3 (BioGRID) [PMID 31536960]; ASPH (BioGRID) [PMID 31536960]; ATG16L1 (BioGRID) [PMID 30196744]; ATP13A3 (BioGRID) [PMID 33961781]; ATP2A1 (BioGRID) [PMID 33961781]; ATP2A2 (BioGRID) [PMID 31536960]; ATP2A3 (BioGRID) [PMID 33961781]; ATP5F1B (BioGRID) [PMID 31536960]; ATP6V0D1 (BioGRID) [PMID 26344197]; ATP6V1B2 (BioGRID) [PMID 31536960]; ATP6V1E1 (BioGRID) [PMID 31536960]; BCKDHA (BioGRID) [PMID 31536960]; BORCS6 (BioGRID) [PMID 33961781]; CANX (BioGRID) [PMID 31536960]; CHCHD4 (BioGRID) [PMID 33961781]; CORO1C (BioGRID) [PMID 31536960]; COX4I1 (BioGRID) [PMID 33961781]; COX7A2L (IntAct/BioGRID) [PMID 28514442, 33961781]; CRELD1 (BioGRID) [PMID 33961781]; CYB5B (BioGRID) [PMID 31536960].
UQCRH interacts with CYC1 (IntAct/BioGRID/HPRD) [PMID 15544925, 28514442, 31536960, 33961781]; DCTN2 (IntAct/BioGRID) [PMID 28514442]; DCTN3 (IntAct/BioGRID) [PMID 28514442, 33961781]; DCTN4 (IntAct/BioGRID) [PMID 28514442]; DCTN5 (IntAct/BioGRID) [PMID 28514442, 33961781]; DCTN6 (IntAct/BioGRID) [PMID 28514442, 33961781]; DOCK11 (IntAct/BioGRID) [PMID 28514442, 33961781]; EEF1A1 (BioGRID) [PMID 22939629]; EEF1B2 (BioGRID) [PMID 22939629]; EEF2 (BioGRID) [PMID 31536960]; EGLN3 (BioGRID) [PMID 26972000]; EMC2 (BioGRID) [PMID 31536960]; EMC4 (BioGRID) [PMID 31536960]; EMC8 (BioGRID) [PMID 31536960]; ENTREP3 (IntAct/BioGRID) [PMID 25416956]; ERBB3 (IntAct/BioGRID) [PMID 28514442]; FAM131B (IntAct/BioGRID) [PMID 28514442]; FOXA1 (BioGRID) [PMID 30572598]; FUCA2 (IntAct/BioGRID) [PMID 28514442]; G3BP2 (IntAct) [PMID 34901782]; GSDME (BioGRID) [PMID 33961781]; H4C1 (BioGRID) [PMID 30804502]; H4C11 (BioGRID) [PMID 30804502]; H4C12 (BioGRID) [PMID 30804502]; H4C13 (BioGRID) [PMID 30804502].
UQCRH interacts with H4C14 (BioGRID) [PMID 30804502]; H4C15 (BioGRID) [PMID 30804502]; H4C16 (BioGRID) [PMID 30804502]; H4C2 (BioGRID) [PMID 30804502]; H4C3 (BioGRID) [PMID 30804502]; H4C4 (BioGRID) [PMID 30804502]; H4C5 (BioGRID) [PMID 30804502]; H4C6 (BioGRID) [PMID 30804502]; H4C8 (BioGRID) [PMID 30804502]; H4C9 (BioGRID) [PMID 30804502]; HCST (BioGRID) [PMID 33961781]; HDAC10 (IntAct/BioGRID) [PMID 28514442, 33961781]; HMGB3P1 (BioGRID) [PMID 33961781]; HMOX2 (BioGRID) [PMID 31536960]; HNF4A (BIND) [PMID 14988562]; HTT (IntAct) [PMID 17500595]; ILF3 (BioGRID) [PMID 22939629]; INS (BioGRID) [PMID 32457219]; ITFG1 (BioGRID) [PMID 25437307]; KLRC2 (BioGRID) [PMID 33961781]; KPNA5 (IntAct) [PMID 25158218]; LMBR1L (BioGRID) [PMID 31073040]; LONP1 (BioGRID) [PMID 31536960]; LRPPRC (BioGRID) [PMID 31536960]; LRRC59 (BioGRID) [PMID 31536960].
UQCRH interacts with MAPK6 (BioGRID) [PMID 26972000]; MAPT (IntAct) [PMID 35063084]; MECOM (BioGRID) [PMID 30462309]; MPV17 (BioGRID) [PMID 22939629]; MT-CYB (IntAct/BioGRID) [PMID 28514442, 33961781]; MYC (BioGRID) [PMID 35013218]; MYCN (BioGRID) [PMID 35013218]; MYLK2 (IntAct/BioGRID) [PMID 31980649]; NDFIP1 (IntAct/BioGRID) [PMID 32296183]; NDFIP2 (IntAct/BioGRID) [PMID 32296183]; NDUFA12 (IntAct/BioGRID) [PMID 24344204]; NDUFA8 (BioGRID) [PMID 31536960]; NDUFS1 (BioGRID) [PMID 31536960]; NDUFS3 (BioGRID) [PMID 31536960]; NDUFS4 (BioGRID) [PMID 26344197]; NDUFS5 (BioGRID) [PMID 31536960]; NDUFS7 (BioGRID) [PMID 31536960]; NDUFS8 (BioGRID) [PMID 31536960]; NDUFV1 (BioGRID) [PMID 31536960]; NDUFV2 (BioGRID) [PMID 31536960]; NENF (BioGRID) [PMID 22939629]; NINL (BioGRID) [PMID 26485645]; NNT (BioGRID) [PMID 31536960]; NPM1 (IntAct/BioGRID) [PMID 21988832, 23402259]; NR3C1 (BioGRID) [PMID 31182584].
UQCRH interacts with OTUB1 (IntAct/BioGRID) [PMID 26752685]; P2RY6 (IntAct/BioGRID) [PMID 30833792]; P4HA1 (BioGRID) [PMID 31536960]; PBXIP1 (BioGRID) [PMID 33961781]; PDHA1 (BioGRID) [PMID 31536960]; PDHB (BioGRID) [PMID 31536960]; PEX19 (IntAct/BioGRID) [PMID 26186194, 28514442, 33961781]; PHB1 (BioGRID) [PMID 31536960]; PHB2 (BioGRID) [PMID 31536960]; POR (BioGRID) [PMID 31536960]; PROC (IntAct/BioGRID) [PMID 28514442]; PRRG1 (IntAct/BioGRID) [PMID 32296183]; RAB5A (IntAct/BioGRID) [PMID 31980649]; RAC1 (IntAct/BioGRID) [PMID 31980649]; RARA (BioGRID) [PMID 21988832, 23402259]; RCN2 (BioGRID) [PMID 31536960]; RHOA (IntAct/BioGRID) [PMID 31980649]; RNF24 (IntAct/BioGRID) [PMID 25416956]; RPL4 (BioGRID) [PMID 22939629]; SCYL3 (BioGRID) [PMID 33961781]; SERPINB1 (IntAct/BioGRID) [PMID 28514442]; SFXN1 (IntAct/BioGRID) [PMID 29568061]; SHLD3 (IntAct) [PMID 29656893]; SIRT3 (IntAct/BioGRID) [PMID 19343720]; SLC11A2 (BioGRID) [PMID 33961781].
UQCRH interacts with SLC15A2 (BioGRID) [PMID 26344197]; SLC2A9 (BioGRID) [PMID 33961781]; SLC39A4 (IntAct/BioGRID) [PMID 28514442, 33961781]; SMC5 (IntAct) [PMID 36373674]; SPPL2B (BioGRID) [PMID 33961781]; SQSTM1 (BioGRID) [PMID 30581152]; SSC5D (BioGRID) [PMID 33961781]; TMED2 (BioGRID) [PMID 33961781]; TRIM67 (BioGRID) [PMID 36215168]; TSPAN10 (BioGRID) [PMID 33961781]; TUBB (IntAct/BioGRID) [PMID 28514442, 33961781]; TUBGCP3 (BioGRID) [PMID 33961781]; UQCR10 (BioGRID) [PMID 33961781]; UQCRB (IntAct/BioGRID) [PMID 26186194, 28514442, 33961781]; UQCRC1 (IntAct/BioGRID/HPRD) [PMID 15544925, 28514442, 31536960, 33961781]; UQCRC2 (IntAct/BioGRID/HPRD) [PMID 15544925, 28514442, 31536960, 33961781]; UQCRFS1 (BioGRID) [PMID 33961781]; UQCRQ (IntAct/BioGRID/HPRD) [PMID 15544925, 28514442, 33961781]; VCP (BioGRID) [PMID 31536960]; ZRANB1 (BioGRID) [PMID 35944360].
UQCRH is affected by Fe2S2 iron-sulfur cluster (IntAct) [PMID 10066163, 14681455, 16937356, 28844695].
UQCRH is in a complex with CYC1 (IntAct) [PMID 10066163, 14681455, 16937356, 28844695]; MT-CYB (IntAct) [PMID 10066163, 14681455, 16937356, 28844695]; UQCR10 (IntAct) [PMID 10066163, 14681455, 16937356, 28844695]; UQCR11 (IntAct) [PMID 10066163, 14681455, 16937356, 28844695]; UQCRB (IntAct) [PMID 10066163, 14681455, 16937356, 28844695]; UQCRC1 (IntAct) [PMID 10066163, 14681455, 16937356, 28844695]; UQCRC2 (IntAct) [PMID 10066163, 14681455, 16937356, 28844695]; UQCRQ (IntAct) [PMID 10066163, 14681455, 16937356, 28844695].